Transcription factor: Usf1 (upstream transcription factor 1)
Species: Mus musculus
Database: TFLink, small-scale evidence

Targets (58):
- Bmp4 (bone morphogenetic protein 4): inferred by curator [TRED]; PMID 17202159
- Tnfaip3 (tumor necrosis factor, alpha-induced protein 3): chromatin immunoprecipitation assay, inferred by curator [GTRD, TRRUST]; PMID 29087512, 27924024, 24487321
- Fshr (follicle stimulating hormone receptor): chromatin immunoprecipitation assay, inferred by curator [GTRD, TRED, TRRUST]; PMID 9773974, 11075816, 27924024, 17202159, 29087512
- Ceacam2 (CEA cell adhesion molecule 2): inferred by curator [TRED]; PMID 17202159
- Ces2c (carboxylesterase 2C): inferred by curator [TRED, TRRUST]; PMID 17202159, 29087512, 15283701
- Top3a (topoisomerase (DNA) III alpha): chromatin immunoprecipitation assay, inferred by curator [GTRD, TRED]; PMID 27924024, 17202159
- Hoxb8 (homeobox B8): inferred by curator [TRED]; PMID 17202159
- Gabbr1 (gamma-aminobutyric acid type B receptor subunit 1): chromatin immunoprecipitation assay, inferred by curator [GTRD, TRED]; PMID 27924024, 17202159
- Sdc1 (syndecan 1): inferred by curator [TRED]; PMID 17202159
- Trim25 (tripartite motif-containing 25): chromatin immunoprecipitation assay, inferred by curator [GTRD, TRED]; PMID 27924024, 17202159
- Alx3 (aristaless-like homeobox 3): inferred by curator [TRRUST]; PMID 29087512, 23181698
- Cfh (complement component factor h): inferred by curator [TRED]; PMID 17202159
- Msx1 (msh homeobox 1): inferred by curator [TRED]; PMID 17202159
- Fasn (fatty acid synthase): chromatin immunoprecipitation assay, inferred by curator [GTRD, TRED, TRRUST]; PMID 17202159, 9334210, 29087512, 27924024
- Spp1 (secreted phosphoprotein 1): chromatin immunoprecipitation assay, inferred by curator [GTRD, TRED, TRRUST]; PMID 17202159, 12200434, 29087512, 27924024
- Ren1 (renin 1 structural): inferred by curator [TRED, TRRUST]; PMID 17202159, 29087512, 11564732
- Chrna7 (cholinergic receptor, nicotinic, alpha polypeptide 7): chromatin immunoprecipitation assay, inferred by curator [GTRD, TRED]; PMID 27924024, 17202159
- Cited1 (Cbp/p300-interacting transactivator with Glu/Asp-rich carboxy-terminal domain 1): inferred by curator [TRED]; PMID 17202159
- Apoa5 (apolipoprotein A-V): inferred by curator [TRRUST]; PMID 29087512, 15684402
- Speg (SPEG complex locus): inferred by curator [TRED]; PMID 17202159
- Pax5 (paired box 5): inferred by curator [TRED]; PMID 17202159
- Slc2a5 (solute carrier family 2 (facilitated glucose transporter), member 5): inferred by curator [TRED]; PMID 17202159
- Cryaa (crystallin, alpha A): inferred by curator [TRED]; PMID 17202159
- Myoc (myocilin): inferred by curator [TRED]; PMID 17202159
- Pdx1 (pancreatic and duodenal homeobox 1): chromatin immunoprecipitation assay, inferred by curator [GTRD, TRED, TRRUST]; PMID 8567692, 17202159, 29087512, 27924024
- Atp10a (ATPase, class V, type 10A): inferred by curator [TRED]; PMID 17202159
- Tyms (thymidylate synthase): chromatin immunoprecipitation assay, inferred by curator [GTRD, TRED]; PMID 27924024, 17202159
- Fmr1 (fragile X messenger ribonucleoprotein 1): inferred by curator [TRRUST]; PMID 11058604, 18782566, 29087512
- Cpt1a (carnitine palmitoyltransferase 1a, liver): inferred by curator [TRED]; PMID 17202159
- Cebpa (CCAAT/enhancer binding protein alpha): chromatin immunoprecipitation assay, inferred by curator [GTRD, TRED]; PMID 27924024, 17202159
- Prnd (prion like protein doppel): chromatin immunoprecipitation assay, inferred by curator [GTRD, TRRUST]; PMID 29087512, 27924024, 16297464
- Thrsp (thyroid hormone responsive): chromatin immunoprecipitation assay, inferred by curator [GTRD, TRED]; PMID 27924024, 17202159
- Col1a1 (collagen, type I, alpha 1): inferred by curator [TRED, TRRUST]; PMID 17202159, 29087512, 8999857
- Oprd1 (opioid receptor, delta 1): inferred by curator [TRED]; PMID 17202159
- Acp5 (acid phosphatase 5, tartrate resistant): chromatin immunoprecipitation assay, inferred by curator [GTRD, TRED]; PMID 27924024, 17202159
- Ciita (class II transactivator): inferred by curator [TRED, TRRUST]; PMID 17202159, 29087512, 9491997
- Sgpp1 (sphingosine-1-phosphate phosphatase 1): chromatin immunoprecipitation assay, inferred by curator [GTRD, TRRUST]; PMID 12200434, 29087512, 27924024
- Dffb (DNA fragmentation factor, beta subunit): chromatin immunoprecipitation assay, inferred by curator [GTRD, TRED]; PMID 27924024, 17202159
- Gata5 (GATA binding protein 5): chromatin immunoprecipitation assay, inferred by curator [GTRD, TRRUST]; PMID 22625849, 29087512, 27924024
- Atp2a2 (ATPase, Ca++ transporting, cardiac muscle, slow twitch 2): inferred by curator [TRED]; PMID 17202159
- Hgf (hepatocyte growth factor): inferred by curator [TRED]; PMID 17202159
- Surf2 (surfeit gene 2): chromatin immunoprecipitation assay, inferred by curator [GTRD, TRED]; PMID 27924024, 17202159
- Klf4 (Kruppel-like transcription factor 4 (gut)): chromatin immunoprecipitation assay, inferred by curator [GTRD, TRED]; PMID 27924024, 17202159
- Nos2 (nitric oxide synthase 2, inducible): inferred by curator [TRED]; PMID 17202159
- Lipe (lipase E, hormone sensitive type): chromatin immunoprecipitation assay, inferred by curator [GTRD, TRRUST]; PMID 29087512, 27924024, 11812735
- Tnfrsf8 (tumor necrosis factor receptor superfamily, member 8): chromatin immunoprecipitation assay, inferred by curator [GTRD, TRED]; PMID 27924024, 17202159
- Mt1 (metallothionein 1): chromatin immunoprecipitation assay, inferred by curator [GTRD, TRED, TRRUST]; PMID 9020035, 11213479, 27924024, 17202159, 29087512
- Cyp1a1 (cytochrome P450, family 1, subfamily a, polypeptide 1): inferred by curator [TRRUST]; PMID 29087512, 9388470
- Mxi1 (MAX interactor 1, dimerization protein): chromatin immunoprecipitation assay, inferred by curator [GTRD, TRED]; PMID 27924024, 17202159
- Fcgr3 (Fc receptor, IgG, low affinity III): inferred by curator [TRED]; PMID 17202159
- Bdnf (brain derived neurotrophic factor): chromatin immunoprecipitation assay, inferred by curator [GTRD, TRED, TRRUST]; PMID 12684442, 17202159, 29087512, 27924024
- Prkaca (protein kinase, cAMP dependent, catalytic, alpha): chromatin immunoprecipitation assay, inferred by curator [GTRD, TRED]; PMID 27924024, 17202159
- Hoxb4 (homeobox B4): inferred by curator [TRED]; PMID 17202159
- Pola2 (polymerase (DNA directed), alpha 2): chromatin immunoprecipitation assay, inferred by curator [GTRD, TRED]; PMID 27924024, 17202159
- Pf4 (platelet factor 4): inferred by curator [TRRUST]; PMID 29087512, 15187018
- Pigr (polymeric immunoglobulin receptor): chromatin immunoprecipitation assay, inferred by curator [GTRD, TRRUST]; PMID 9756509, 29087512, 27924024
- Ptgs2 (prostaglandin-endoperoxide synthase 2): chromatin immunoprecipitation assay, inferred by curator [GTRD, TRED]; PMID 27924024, 17202159
- Npr1 (natriuretic peptide receptor 1): inferred by curator [TRED]; PMID 17202159
